# ORC2 (origin recognition complex subunit 2) (part 3 of 4)

Organism: Homo sapiens
Source: GTRD 20.06
Method: at least one ChIP-seq meta-cluster of the factor in the promoter, -1000 to +100 bp from the transcription start site

Bound genes, continued:
NNT, AC027644.3, KCNIP2, AC135050.5, PEAR1, H4C5, ITGB1, ISG15, ENSG00000227671, LINC00958, AP002433.1, ENSG00000237947, LIPT2, SNHG25, UBQLN1, HMGN4, TEX14, ENSG00000255139, AC091965.1, PALM, DLGAP5, ZNF23, ZNF782, SH2D5, CD3D,
NAGPA, UBA6, EVA1C, PIH1D1, NPM3, SURF6, XPA, ENSG00000239793, ENSG00000267452, GUSBP1, ACVR1, SVBP, KCTD14, PCM1, INPP5E, NOL7, TMEM37, FBH1, CDC25A, AL590714.1, NFU1, BUD31, ECI2, AC026191.1, CELA2B,
MORN2, UCKL1, SH3BGR, SHBG, BCAS3, RNF145, FAM111A-DT, NAPB, ENSG00000282381, AC087388.1, CSTF2T, RPL32, ZNF627, TMEM106C, UPP1, P4HA2, AC106028.2, LINC00620, TTC21B, FBXO48, TGFB2, LSM14A, USP34, RRP36, ENSG00000251298,
SNRPB, USP49, TTC27, GTSE1, LBH, NSD2, HEXA-AS1, CRK, AC245052.1, NGDN, CEACAM7, DYM, GRIK1-AS3, STAG3L3, NAXE, THOC5, APOL2, DRC8, TUBA1A, DDX59-AS1, LRP2BP, RPS23, NSD3, BZW1-AS1, LRRC14,
LIPT2-AS1, POLR3E, MTCH2, GLB1, NADK, ATP9B, SOAT1, SLC40A1, ENSG00000230821, SERF2, RBM45, AL138831.2, CCDC69, NPHP1, HASPIN, GP6, MAML1, POLR1HASP, ENSG00000279253, PSMC4, PSMG4, LOC105375070, ATAD1, ENSG00000257839, ENSG00000270761,
HBEGF, PTCH1, NDC1, FRG1-DT, C11orf71, KCNH5, BLTP3A, VPS29, ZNF318, RNVU1-22, SMIM29-AS1, RPS10-NUDT3, PRSS30P, CYLD, CSMD1, EIF5B, CPNE8, EWSR1, ICA1L, ARHGAP5, ENSG00000267334, MED18, ANKRD16, TRAPPC14, PPP1R14B-AS1,
COPS8-DT, SPOP, MCFD2, AC012368.1, RPL29, DGKQ, SYNRG, LINC01140, DDX39B, ARID3B, DPM3, ENSG00000272259, PPP1R15B, ENSG00000255663, C22orf23, ENSG00000260342, CNOT2, G6PC3, RUSC2, LINC00690, TMX4, COPZ1, AC104662.2, ENSG00000273712, ENSG00000270562,
ATP5F1C, FHL1P1, PHKG1, LINC01446, WHRN, HINT2, SCYL1, ENSG00000280671, DFFA, ZSCAN32, ACLY, NKAPD1, FKBP2, ZNF786, KPNA1, HMX3, FZR1, PLEKHA8, DUSP12, IQSEC1, HSD11B1-AS1, ZBTB26, CDKN2D, STT3B, NSA2,
NXF1, RAB5IF, HNRNPF, NUP58, ARRDC3, CTSA, ISYNA1, ETV4, AC005625.1, AC009812.1, CDC20, AC023509.3, ANKS6, PROSER2-AS1, AL049796.1, ZFAND1, ENSG00000245112, PBLD, TSN, AC005332.4, TMEM50A, XIST, YPEL4, GJC3, IL18,
ERBB2, ARL8B, TMEM183A, SCUBE1-AS1, DAG1, RIPOR3, GADD45B, BSG, SULT6B1, AMPD3, NEMF, NAPG, LOC124900414, KIF2C, VPS50, GPD2, ZNF668, ACTN1, MIB2, CNTROB, IST1, NUDT3, PHF6, ENSG00000270982, CNGA4,
DNASE1L1, AC007998.4, ENSG00000197182, CLOCK, SNORD43, AC069209.1, SEC61B, XPOT, MAP3K13, SSRP1, H3C5P, SNF8, CMIP, ENSG00000263293, TCTN3, FOSL1, TRIM68, MEX3C, ZNF205, RNASEK, KRTCAP3, FKBP8, FAUP4, CD320, R3HCC1L,
TACC3, TACO1, CTSB, TNRC6C-AS1, LMBRD1, EPS8L1, CALR, ATP6V1H, ENSG00000271538, ENSG00000226553, ENSG00000236008, AP003472.2, MCEE, ENSG00000254067, ENSG00000279368, SDAD1P1, GDF15, DHX38, CD52, TFG, TSEN54, SNORD58B, GTF2IP12, TRIB1, TULP4,
IFT70A, ZNF182, CEP95, NDUFAF4, ZFPL1, DVL2, CLPP, KCNJ4, VIRMA-DT, GTF2A2, RNPC3-DT, ARL5B, SMCR8, ZBTB35, PGAM1, LINC01264, KCTD10, ZNF561, ABHD17A, SEPHS1, PI4KB, SNPH, ADGRG3, FBXO7, SECTM1,
ZBTB38, RNA5SP493, BNIP2, CA13, GARNL3, PDE7A, ENSG00000228801, ENSG00000253981, ENSG00000232756, NAT1, DUSP11, URGCP, FOSL2, CYP2S1, FAM229B, AC079313.2, RELL1, CDC16, NAT9, RUBCN, BTAF1, MBD4, CCNDBP1, NUDT5, HEXIM2,
KIF14, SYVN1, STT3A, IL40, MAD2L1, KF459542.1, H2AC15, ENSG00000272525, LOC105373496, EBP, SYCE2, LOC105373888, PIP4K2B, AL354919.2, PMS1, SOCS2, ABHD10, RASSF5, BCL9L, ENSG00000167807, CDK12, SRSF10, ZC3H12A, GLS, PIGU,
DUSP28, WDR47, INTS14, APC, AAAS, GALNT12, ENSG00000261002, DDHD2, CFDP1, TMED4, H4C1, MAP4K3, RNF215, DSCC1, SYMPK, SCARNA16, SDHAF4, FAAP20, CBFB, HIF1AN, SENP7, CCNQ, KCTD18, PSMA2, CPA6,
AC009126.1, SNRPF, DOP1A, RNVU1-7, NOSIP, DAB2, RPS12, TMEM116, FZD5, ZNF688, LINC01849, AC082651.4, NCAPD2, SEPTIN9, DHDH, RTP3, TTC14-DT, TAF1A-AS1, AL391834.2, EID2, ZNF639, SLC25A45, COPS2, FAM162B, PGBD1,
OVCA2, ENSG00000159712, KIFC1, THADA, PLBD2, ENSG00000156273, HSPA5-DT, CALM2, AC079760.1, CUL2, BMS1P4, AIFM1, MPND, G0S2, CRTC3-AS1, AC133919.2, MRPS35, P4HTM, HNRNPM, CCDC24, MIX23, METTL14-DT, FEZ2, ZCCHC17, LINC01132,
AC090360.1, MID1IP1, AC091167.5, MILIP, STIMATE-MUSTN1, POLH, THAP1, CAB39L, CPD, CCSER2, FAM156A, ARRDC2, RAB12, RNF6, FLOT2, PNRC1, ENSG00000231304, COX5B, ENSG00000279164, AGBL5-AS1, MTX1, GPN1, ANXA3, DNAL1, YTHDF2,
ENSG00000261420, RHAG, BCORL1, GOT1-DT, LINC02268, BEST3, SLC41A1, GIRGL, LOC101927413, MOB3A, SNORD45C, LINC02281, PPP2R5D, WDR59, IKBKB-DT, COA6-AS1, LINC01275, NR0B2, ICMT, TMT1A, SPATS2, UPP2, JAK1, ENSG00000228918, ZZEF1,
AC145285.6, DEPDC5, ADGRF4, ZNF160, CYP2E1, ISG20L2, ENSG00000253374, AMFR, PPIAP30, ENSG00000283108, MORF4L1, DNAAF11, HOOK2, RASAL1, ENSG00000236352, TBC1D20, PSMB7, ENSG00000225741, RNU6-169P, ITGB3, TADA2A, NOL9, DCUN1D5, ARL2BP, ZBTB9,
PIGT, ZDHHC14, IRF2, INTS10, ENSG00000254536, ANKRD46, CTH, LINC02454, LTV1, GNS, ABHD13, NDUFV1, PGPEP1, ITCH, PTMS, ANPEP, MRPL13, DNMT1, ENSG00000262691, FAM47E, SMAP2, GPR146, MAJIN, MIR3155A, ADORA3,
WDCP, CCL27, C2orf76, XPO7, ZMAT5, EGFL7, WAC, FXR2, SPACA6, KIF3B, TMEM243, RIT1, KDELR1, NACA, RNF138, ACTR3C, VPS33B-DT, ENSG00000275674, BBOF1, SUGT1P4-STRA6LP, SPINDOC, TUSC2, ZNF280B, MAPK6-DT, LAMB3,
MRPS10, SERHL, HSPA4L, ALDH4A1, ZFHX3-AS1, AFG1L, RBM23, CASTOR1, ENSG00000279259, LMO2, PRKCE, AL162171.1, CAAP1, SLC38A2, MMRN2, SMTN, TMEM43, ZNF891, LRRC51, RNPEPL1, FAM174A-DT, CDC123, NUP214, ESCO2, ZNF613,
B9D1, SUV39H2, GULP1, RPL24, RNU5E-4P, TBC1D5, ENSG00000257818, CRYBB2P1, ZBTB11, RBM43, SNAPC5, SLC25A36, ENSG00000223745, RNVU1-31, SEL1L, NLRX1, RPN2, AGBL5, CYB5R3, ENSG00000203441, SLC20A1, AC016957.2, PLAAT3, SOCS6, TEDC1,
PSMB4, NAB2, ENSG00000271918, NENF, FBXO22, GABPB1, FGD3, ASAH1, HDAC7, MED8, MRPL36, LINC01409, N4BP2L2, ENSG00000265818, ENSG00000226604, STRIP2, AQP10, AFP, ENSG00000278013, EMG1-1, CDIPT, MIDN, WDR75, GFM2, SERPINC1,
LGALS1, TTC14, RPL23AP77, FSCN1, CWC25, RIN1, SEC23B, RGS14, MRNIP-DT, ZC3H11A, SRRM5, CAPNS1, ZMYND19, ZNF3, ENSG00000228044, CBX2, PSD4, SNORD101, CROT, SSBP1, LRRC8A, ERAL1, PHYH, EOLA2-DT, PTAR1,
ULBP1, RTEL1, SNORD15A, EI24, AC006974.2, RLF, ITGB4, SPOCD1, LINC02739, E2F4, TNFRSF10A, ZSCAN30, TBX18, AATBC, SLC23A1, CENPP, RRAGC-DT, GSTO1, SC5D, C1orf159, MT2A, NOS3, SSBP2, SSR4P1, ARHGEF2-AS2,
RTEL1-TNFRSF6B, TXNDC17, MFF-DT, ENSG00000272916, ENSG00000260735, ID3, HDGF, HERPUD2-AS1, PDE4DIPP6, FPGS, HCG27, ENSG00000229539, NOM1, AC242426.2, DNMT3A, PPA1, DIS3L-AS1, ESRP1, PTGR1, NAV2, AC005828.3, TIMM8B, MAPK6, SLC7A8, SNORA11B,
FGF18, SNRPF-DT, DCAF1, EPCAM, SELENOI, ATOSB, CISD1, NOB1, CNOT8, DR1, NTAN1, DSTYK, NOPCHAP1, SERHL2, DEPDC1, AL358933.1, CHEK2, AHI1-DT, RWDD3, OBSL1, KIF20A, AP001046.1, CPSF4, PPP2R3C, GDPD3,
IRF2BP1, ISY1-RAB43, OTULIN-DT, TMEM138, NFE2, XRCC6, TAB3, LOC107986837, AC125611.3, TLE2, GATAD1, MAST2, MYO1H, MIR1302-3, MIGA2, PAX8-AS1, FAM168A, RIOX1, SLC27A1, HHIP, NSMCE3, ATP6V1B1-AS1, ACAA1, SHMT2, AASDH,
NAA15, SMARCA2, LINC01433, SLC12A2, HELQ, AC015802.4, ZNF587, LINC03008, PET117, DMPK, HSD17B11, ZNF213, GNB2, ZNF189, FKBP4, RPUSD2, LOC105371062, NRAV, CPSF6, SKIC2, GUK1, SCFD2, GTPBP3, AP2M1, ATG16L2,
RNASE4, H2AC8, C11orf21, IGLVV-66, USP10, PHF7, AL138762.1, CLDN23, BCL2, F2RL3, MIR146B, SFXN5, MRPS28, GOLGA8A, ENSG00000267321, BORCS8, SERGEF, SEC61G, SIRT3, BTRC, GPRC5C, LOC105370047, PEX12, SMIM10L2B, NAA38,
TRIM4, RDH13, RYR1, COLGALT2, DUS1L, UEVLD, ENSG00000254791, MAIP1, ENSG00000111850, ARL6IP1, GNAQ, IDI1, ENSG00000224465, DPP9-AS1, SELENOOLP, SHPRH, ENSG00000271991, CC2D2A, KCTD21, TCEA1, NUBPL, U47924.1, GLI1, CRYZ, DGUOK-AS1,
TP53, AC022201.2, MED10, GON7, RN7SKP168, RFX5-AS1, RRAGB, HSPH1, ABTB2, GAB2, SMIM10, AL390066.1, CYTH2, ENSG00000275589, DNHD1, TNPO2, KCTD16, FKTN-AS1, FAM131B-AS2, ATP6V0E2, CHFR, BRD2, LGALS8, SHARPIN, MRPL55,
LINC02125, ZNF512, ENSG00000276784, OR51B5, ENSG00000250264, AC120024.1, ENSG00000264920, BBS12, CLCC1, C19orf25, FOXA3, CFAP298, DCAKD, ENSG00000170919, MEAK7, TMEM69, ADTRP, PHACTR1, PHPT1, CNTNAP2, ENSG00000280440, MED26, JMJD7-PLA2G4B, SOD2, AL451085.1,
ENSG00000233396, FYRD1, ENSG00000248503, STX10, ZNF107, ENSG00000267552, TMCO6, RFESD, TAP2, SF3B3, NFATC2IP, TBC1D32, C9orf43, SOCS3-DT, GMDS, C6orf136, RAB3IP-DT, ENSG00000279584, RNASEH1-DT, ERG28, EXOSC6, ENSG00000235354, TMEM234, ZFYVE26, C18orf54,
ENSG00000272994, CA5B, PRRT1, CHAF1B, ZNF615, LRRC63, PSMD12, RPL22, NTPCR, RABEPK, BOLA1, DHX15, PIP5K1A, ENSG00000267022, CTNNA1-AS1, AC009133.4, ENSG00000261423, MAP1LC3B, ARID1A, CCM2, MRPL34, RFC5, UCHL3, CDC23, ENSG00000280247,
DNAL4, ENSG00000280194, LINC01029, PANX2, CHLSN, KLHDC3, TSPAN10, FAM187A, TNFRSF21, GSTM2, ENSG00000283234, RNFT2, EIF4ENIF1, ENSG00000240790, RPL10A, AC008667.4, ODAD3, GTF2H5, SNORD84, PHF10, ACACB, ACTN4, TBC1D22B, OFD1, SPRED1,
MBOAT7, ERAP1, LOC105372295, BARD1, PA2G4, CCDC28A-AS1, AIP, MSH5-SAPCD1, ZNF180, LINC03143, GFRA3, UQCRB-AS1, ATP5MJ, CHCT1, SLC26A1, RPL6, SLC68A1, CLSTN3, LRRC71, MIR145, AC027307.1, SLC39A13, DDX31, IL10RA, GFOD2,
UBE2D3, GFUS, MFSD6, NUDT17, MAFK, AGFG2, YIPF5, TMEM9, EFNA4, CAPZA2, PRADC1, SMPD4BP, DSE, EID2B, ENSG00000260806, HECTD2, IGLVIV-53, GSTK1, GMIP, Z94721.1, LYSMD1, OR51A6P, DCP1A, MED30, HID1,
HEY2-AS1, TP53I3, DTNBP1, CCDC127, CATSPERG, ENSG00000213904, STAP2, ENSG00000279363, DNAJC28, ENSG00000279423, RAB13, OSGIN2, AP4E1, CSNK1E, TROAP, WWC2, ALKBH3, ENSG00000231378, CENPBD1P, SLC48A1, AC005540.1, SLC27A3, SLC35E1, ENSG00000267751, ENSG00000273537,
GMPS, KLHL21, ENSG00000234509, CPS1, EMC10, TBXAS1, NMD3, PLA2G4C, MYLK3, ADAP1, DPY19L1, MTCH1, AGK, XTBD1, MRPS25, C2orf68, LLPH, MEIS1, CCDC152, PLEKHG4, ENSG00000260828, ENSG00000261071, FCHO1, WDR26, C6orf89,
FZD7, ACSM4, DCAF15, THBS3, UBXN4, RPLP0, VEZT, GADD45A, AC016027.1, AL356488.2, MED24, AP001107.3, CFAP410, ZNF429, ENSG00000277460, CLCN7, AC068205.2, ACSF3, SNORA78, ENSG00000244879, DOLK, LINC03014, ENSG00000201628, RAP2A, DFFB,
ZNF524, NKIRAS1, E2F3, LRFN4, IBA57, YTHDC2, CCDC14, HSD17B4, AC092295.1, ITFG2, TREX1, TMCC1, NDUFA5, BRCC3, MIR4726, SNORD13, HLA-DMA, LY6G6F-LY6G6D, ACADM, ZBED11, TSC2, RAP1GDS1, ELFN1-AS1, FBXO38, GCK,
PTRH1, ENSG00000255144, STARD7, MIR1284, NT5C3A, MKS1, VRK3, FAM3C, ENSG00000270177, ZNF580, AREG, AL158847.1, SYDE2, GALC, HCFC2, EFCAB5, LIN7C, RHEB, ENSG00000226945, ENSG00000246263, DNAJC30, YIPF2, ZNF805, ENSG00000229407, PGAP3,
INSIG2, CTCF, ENSG00000267191, UROS, ENSG00000270729, PPFIBP1, RBM15-AS1, AL354892.1, BCDIN3D-AS1, ENSG00000283352, ENSG00000272980, AP1AR, DLL4, AC007405.3, PHF12, AHNAK, PITX1, AC116351.2, ZNF83, FKBP9, RNU2-52P, ENSG00000259251, PIH1D2, FBRS, H2AZ2-DT,
PDCD10, H2AC4, AC074044.1, OSCAR, ENSG00000232098, KIN, RND1, SLC31A1, ENSG00000258256, LINC00881, TBCD, SRCAP, HDAC4, P2RX4, B3GNT8, LOC105371430, APOOL, PKN2, TNPO3, ZNF251, TANK, ANKHD1-EIF4EBP3, CSNK1G3, KCTD9, ENSG00000265342,
PARP14, LIG4, ENSG00000273674, COPB1, SOX6, FAM8A1, SRSF2, LCN2, AC134349.1, LZTS3, NFIL3, AL359710.1, ECHDC2, SMIM14-DT, ENSG00000124097, RHBDL1, ENSG00000254692, PDLIM3, MTF2, PLRG1, LZTFL1, TNNT1, ENSG00000224988, CKS2, TBL1XR1,
AC092279.1, TRAPPC2, BCKDHA, TMEM14A, RASGRP3, NR4A1, OSBPL9, SP5, CYBRD1, LRMDA, CELSR2, HOXB3, ENSG00000258777, AGPAT2, ANKS1B, MATN1-AS1, ENSG00000235945, C1QBP, AL359636.1, KMT2C, CHM, COQ2, PGBD2, USP6NL, ZNF652-AS1,
SNAPC3, MRPL32, GOLM2, DYNLT2B, LOC100422399, AC019349.1, AC134772.1, CEP44, HCG18, LINC02615, PSENEN, MRPL16, ENSG00000257065, MAPKAPK5-AS1, ENSG00000258125, RDH10, PPM1L, DBT, SMC6, MEGF11, PNISR, CTXN1, FN1, MXD3, BCAS2,
IGBP1, RBIS, TSPAN17, BIN1, HCP5, ENSG00000258790, RPL17-C18orf32, FAM162A, ENSG00000267598, AC005828.4, SPRYD7, SMPD4, TGILR, LSM6, AP001107.5, SUMO3, ENSG00000224063, AC022154.1, AL449266.1, DUSP7, ERCC6L2-AS1, FEM1B, ACSS2, BCAN-AS2, ENSG00000263020,
JPX, THAP5, SELENBP1, RRBP1, ZNF14, DECR1, C1D, ENSG00000235189, REXO1, ENSG00000244513, DNAJC4, RPS4X, FN3K, SUCLG1, CISD2, KCND1, DHCR24, HNRNPH1, GYG2P2, SSNA1, SCN9A, SPINK4, ELF4, MIPOL1, PYROXD2,
STMP1, EPS15-AS1, ATP6AP1-DT, EEF1B2, ELP3, ENSG00000215006, ENSG00000249846, LINC01756, ICE2, CCDC116, OSER1-DT, LIAS, LINC01625, SLC24A1, KAT5, ZNF343, AC078850.2, ERCC1, KLHL26, TFIP11, TOX4, PCNP, GCSH, CSTF1, ZNF426-DT,
MIR5189, UGCG, HMGN2, VEGFA, SPSB3, RTCB, TNFRSF9, C12orf76, SRPK1, ARG2, GFOD1, SP110, DYNLT2, RPS2P6, CPEB1-AS1, AL139035.1, SERINC3, ADGRE3, FBXL19, VTRNA1-3, AC142472.1, ZNF675, BRAT1, EPRS1, CTF1,
ZBED8, ZNF554, LRGUK, ENSG00000273270, IPO11, AC127024.2, MAGEB1, AL513314.1, SAMD4A, FRS2, LINC02202, TMEM223, SPAG9, ULBP2, ZNF566, BRD3, SDHAP2, ENSG00000233203, DNAJB13, RBM33-DT, POMT1, VPS9D1, SNX3, UGGT2, EXOSC8,
AURKA, MIGA1, MAGI2, FGD5-AS1, ENSG00000250496, TMC6, MAPK7, SLC22A13, RABGAP1L, CHTF18, SLC5A3, ARMC9, CTDSPL2, UBE2N, SLC9A5, NDUFC2, LOC100289230, ACTL6B, AC139493.2, PRPF18, NUDT16L1, SUSD1, PIGM, H2BC11, CREB3L2,
C1orf56, MAPK1, THOC6, NFX1, THBS3-AS1, SMDT1, TRMT44, RFX3, MTCYBP37, CHMP4C, PSMD6, TOMM22, KLHL27, PDXDC1, ENSG00000196605, IDS, CYBC1, ITGB3BP, VAC14, IVNS1ABP, RAD23A, ENSG00000231160, SLC12A9-AS1, LRRC59, DAZAP2,
MRPL38, DDIT4, DECR2, MFSD11, NSRP1, ZNF143-AS1, UBLCP1, SLC25A10, GUCD1, LINC00629, WDR91, GPR85, SSB, LOC105379311, MIR762HG, EIF3L, SWT1, GPC2, LSG1, CEP290, IL23A, C21orf91, NAA20, ATXN2, ENSG00000215878,
YPEL5, LOC124906712, RNU6ATAC, ACAT1, USP38, ZNF274, OR2Q1P, DNALI1, RHCE, FCRLB, ERCC6, CAMTA2, KCNH4, SIRAL1, COMTD1, ST13, PLEKHM3, PMS2CL, HCCS, TAF10, SUGT1P4-STRA6LP-CCDC180, MPV17, PPIL6, DGLUCY, FASTKD1,
BUD13-DT, STARD10, PPFIA1, RFC4, MIR5091, CACUL1, SLC38A5, ZNF841, AC013549.3, SEC1P, CARS2, IZUMO1, SCLT1, PTBP3, FAM193A, RNU4-1, ABCF1, CFAP68, TARS2, RBPJ, PHF23, TMEM35B, AC233992.3, SCGB1A1, IL6ST,
AC008569.1, MAP3K2-DT, CREB3L3, SAR1A, MIR3928, MFF, PAXBP1, ENSG00000220412, INO80C, PPT1, SCAANT1, TUBA4A, KMT2B, MLLT10, MNS1, GSR, RNF185, TSPAN4, C1GALT1C1, ZDHHC16, PPP1R3E, CFAP184, ZBTB44-DT, SECISBP2L, GALK1,
CD63, NABP2, ENSG00000237436, RNF141, ATG101, CACNA2D4, IGLV3-19, AGA, NEB, RGS20, VSIG10L, ENSG00000267360, PAPOLG, ENSG00000227398, MIR301B, CFAP276, STOML1, ZKSCAN3, TECR, DOK1, MYO3B-AS1, DNAJB5, GTPBP8, PARS2, NDUFS3,
CHMP5, ENSG00000268163, ELOVL6, VIPAS39, LCP1, NGLY1, EFTUD2, ENSG00000233720, IFT80, PATL1-DT, RPL7AP37, MIR1208, C15orf40, ENSG00000256206, BYSL, ENSG00000267299, NRBP1, PXK, ENSG00000226515, ALAS1, MAP3K7, SLC39A10, LIPT1, AC064836.3, MAPK13,
UBL7, RNF40, PPWD1, MAZ, CAPN1, FDX1, YPEL2, POU2F1, MRPS31, ENSG00000260874, FLVCR1, TRAPPC6A, PSMG2, CARD8, POLDIP3, HIBADH, METTL4, TANC1, AC063976.1, YAE1, FBXO21, RNF11, CREB5, POLN, NOTUM,
ZNF772, PTS, DNAJC18, SPRY1, ARHGEF6, DYNC2LI1, RALBP1, BCKDK, STEAP1B-AS1, SMARCD1, TTLL3, RAB24, ENSG00000278986, EIF4A1, ENSG00000247324, DESI1, AKAP8L, PSAT1, MUL1, NIT1, KLHDC9, ARK2N, RMP24P1, MIR1289-1, ENSG00000259053,
ZBTB43, AP2A2, ENSG00000250762, ANKRD28, RN7SL76P, ZGRF1, CABIN1, BAK1, GOLT1B, MYNN, RBM39, EFCAB13, ENSG00000201533, LOC105274304, AC131235.3, INTS6L, USP36, RBBP5, ZNF689, LMBR1, AL392046.1, PCED1B, ENSG00000263307, NUMBL, DHRS13,
SLC25A22, UTP15, MRPL45, SRP72P2, PPME1, TCEA2, ZNF791, DLGAP1-AS6, ASGR1, UBR7, TCF25, ARHGAP18, RBM7, AL158152.2, FAM91A1, FALEC, PTEN, ENSG00000267340, SPCS2, BUB1B, ITGB1BP1, VXN, SLC18B1, ENSG00000272192, BLTP3B-DT,
BNIP3L, AP000769.2, ENSG00000225760, GGCX, GPAT3, USP47, SLC9A8, TMEM184C, AC007250.1, MED20, REXO4, DENND4B, PEX16, CHMP2B, ZKSCAN4, ATXN7L1, PSME4, AC009948.2, CFAP161, DNAJB2, CORO1C, WEE1, LOC105370921, FMC1, RBM12B-DT,
BRMS1, WIPI1, LINC00467, MICOS10-DT, ENOX2, ANKRA2, ENSG00000255921, TSFM, MTCP1, MRPL17, CD59, TPD52L2, MACO1, BNIP1, CTNNBL1, PGAM5, ENSG00000279306, MITF, CFAP97, RREB1, JARID2-AS1, MIR3913-1, CLINT1, ZNF687, LINC01003,
ARSK, CCDC194, KIF1B, AC005342.2, MIDEAS, PDCD2L, AL161785.2, VMP1, NANOS3, UBR4, UHMK1, ENSG00000229970, KDM3A, KBTBD2, HEXA, MRPL48, MYBPHL, LURAP1, MRPL42, SDCBP, TP53BP2, MROH8, CDK13, ZNF81, ENSG00000267518,
CFAP119, DEF6, ACTR10, LOC105371508, RPSAP31, HSD17B10, MKLN1, RNF25, SMYD3, GBF1, MYO5B, IQUB, ENSG00000133961, NECAB2, PNPT1, ZNF581, TSG101, SALL2, DHX57, RSRC2, FAM219A, CCR7, PDIA5, ENSG00000257052, MRPL49,
SLC22A4, ZNF765, PABIR1, PTGER3, SCMH1, SQLE, B4GALNT1, ABCA7, RBL1, DDAH2, C3orf86P, CRY1, SDK2, CDC14A, MIR1265, GID8, PRDM10, BCL2L2-PABPN1, SCG5, ADAP2, DYNC2I2, ATAD2, ENSG00000223787, ETV2, SKAP2,
AC092720.1, HOXB-AS1, STK17A, ALDH3B1, EXOC3L1, DNASE2, RNA5SP242, NBN, TOM1L2, TMCO1, SPCS3, LOC101927344, SDHAP1, TLR5, NOLC1, LRP3, ZNF410, ENSG00000231793, PIGX, AHCYL2, SKA1, ENSG00000272741, EXOSC10, MTERF2, EEF1E1,
TMEM87B, ZNF572, CORO6, ABHD12, ALAD, ACAA2, AFMID, THEM4, OSGIN1, ENSG00000230385, TRAP1, KDM5A, ZNF784, SAFB2, AL158151.3, ASB6, MIR4252, CHCHD4, CTB-30L5.1, ENSG00000231881, AC024361.3, TMCC2, SNHG11, ARB2A, SLC38A1,
SNHG31, SRXN1, ATAD3B, TAMM41, PRKAR2A-AS1, NAE1, PTGS1, KATNB1, UBAP1, SRSF7, NUP153, ETHE1, BET1L, APLF, CCDC102B, DUSP23, EREG, DENND6B, SERPINF1, TTC39A, ZC3H10, PTPMT1, ARHGAP21, HMGB1, CHKB,
L3MBTL1, FANCG, SPAG6, MIR210, MACC1, ERGIC2, UBXN2A, NUFIP2, WDR64, ENSG00000229862, PTCD3, ZDHHC24, RECQL5, ZNF2, SH2D2A, RPS2, TTC23, TBX3, ZNF254, RAD52, CKAP2L, NUF2, KIFBP, TRAF3IP2-AS1, SMAD5,
BAZ1B, DMGDH, RHOBTB1, ENSG00000177337, RPS3, MTOR, MS4A6A, SLC2A1, UBE2V1P4, EZH2, NR2F2-AS1, POLR1H, ENSG00000279840, CDC42SE1, MRM1, PFDN4, ZNF175, EIF2S3, AP005264.1, ZSCAN20, GOLPH3L, LOC124900179, SYF2, KIAA0319L, TSPAN13,
TMX1, ENSG00000228293, ZNF212, TOB1-AS1, COQ6, RAB6A, ENSG00000217372, LOC122455340, RING1, DRG1, DNAJA2-DT, AC011445.2, AC009163.7, VRK1, ENSG00000253395, BIRC3, POLA2, CDKL3, EPHX2, AL442128.2, ENDOD1, ZNF749, IFRD1, KDM1B, DHX33,
FAM86C2P, TBC1D19, P2RX1, ENSG00000228015, RAB33B, MIPEP, ENSG00000256464, AKAP19, COL16A1, SNX1, WRN, ZNF475, SPNS1, CEP76, CERS5, ENSG00000223635, AMHR2, TNFRSF14, LINC01558, RNU7-1, GPR199P, ARHGAP4, LRRC45, MRPS18B, HP1BP3,
COMMD10, LETM2, CMTM3, TOP2B, TMEM38A, HSPA13, PPP1CC, PXMP2, ZNF468, MTCO3P12, RNVU1-19, NDUFB4, CHMP7, UBL7-DT, ENSG00000272663, GAN, SERPINI1, RUNX1T1, PPFIBP2, C14orf93, AC083801.2, AP001180.2, PTGFRN, MTHFD2L, FBXW9,
DNAJA1, PRNP, AC099524.1, SEC11A, ENSG00000268173, JAGN1, MTMR12, CATIP, HARS1, ANGEL1, LRBA, DEFB133, PSMA3-AS1, SLFN13, AGO1, ENSG00000226212, TSR2, MGAT2, VRTN, ENSG00000248925, CASS4, TRIM46, FBXO28, ERMAP, APTX,
HARS2, LINC01569, SNORA40, SEC24D, PRKD2, RNA5SP324, ENTPD3-AS1, RAB1B, URM1, CCDC126, CFLAR-AS1, ZNF271P, AL118558.3, ENSG00000270764, LINC02372, AC008406.3, MEMO1, ENOPH1, ALYREF, DISP3, ENSG00000272679, ENSG00000229999, JADE2, DUT, LINC01619,
SEPTIN7, ZNF239, AC135178.4, RPL37A-DT, ENSG00000239969, SERBP1, CCDC97, LOC124905134, AC010894.3, PTPN4, SAP30L, REX1BD, DBR1, OXSM, MACROD1, CDKL1, GPKOW, ENSG00000267261, KBTBD6-DT, CCNL2, ENSG00000225727, HMGB1P7, TBC1D14, DDI2, XPO5,
FAM111A, ENSG00000263585, LRR1, TMEM64, PRMT1, SMC1A, CDIPTOSP, ACTG1P25, SLC25A21, CDK6, FYCO1, NOL4L, CAMTA1, LSM11, CLIC2, ENSG00000240429, ENSG00000273184, KPNA6, GALM, LOC107985532, SLC22A23, AL392086.1, AC073957.1, HBS1L, ENSG00000254635,
EXOC2, ZNF567, NET1, ATAD3A, CHURC1, SPRED2, AC114488.3, RPSAP28, ARHGEF12, ANAPC2, OGT, RRN3, LOC124900193, LRRC23, SUGP2, LEPR, MRS2, COL6A5, UTP6, FBXO46, ANAPC5, COQ9, NQO2-AS1, MAGEB2, FRY,
WDR11, CHROMR, AP001893.3, CKS1B, TJP3, CALML4, ENSG00000279166, GATC, LRRC46, POLR1G, LOC107986277, PPP1R14B, HELB, PRICKLE3, TMEM259, CYB5D2, PDCL3, INHA, DHRS7, RBM12B, UBTD2, AKNAD1, PSMD10, SMPD2, ENSG00000224157,
GCSAML, UQCRC1, EEF1AKMT3, ILF2, RAD21, CHD6, ZFYVE27, SORBS1, SMIM14, MAFTRR, GANAB, CFAP251, LOC105374655, UBTD1, MRPL46, DCTN6, LOC105371773, CCDC121, RNF213, CSE1L-DT, RPS15, PTPN12, PIN1-DT, CDK4, TEC,
ELOVL5, TPP1, EXOC3L2, CCDC157, TIMELESS, LMAN2, SLC28A2-AS1, BRK1, RBMX2, TMEM147, TTI2, SOCS7, KANSL1, RRM2B, HNF4A, NQO2, SEC13, APBA3, MND1, BX323046.1, SZT2, WNT3, MOSPD3, BLZF1, BBS10,
ARHGAP19, ENSG00000267120, MTG2, COLEC11, RCAN3, CPAP, REDIC1, SLC4A1AP, MAPKAPK3, FOXL2, ENSG00000236617, ZPR1, CWC22, SIRT5, SRCAP-AS1, MTERF1, CIAO2A, MAPKAPK5, TRAPPC9, DNM1, IQGAP1, Z98884.1, TRAFD1, ENSG00000255292, LINC02613,
BRD8, TPRN, ENTREP3, ENSG00000279048, UBXN7-AS1, PES1, DIMT1, NKPD1, MAF1, ENSG00000243024, TARBP1, DHODH, ATG7, IRF2BPL, RFC1, AVPI1, ENSG00000266929, CENPA, UBE4A, BEST1, MYL6B, RAC2, GUSB, MARF1, BICRA,
TUBE1, HEPACAM2, AC099811.5, POC1B-GALNT4, ENSG00000224786, RUVBL2, VPS51, RPA2, CLK2, DGKZ, MRPS27, ICMT-DT, UQCR10, INTS11, ANXA9, USP2, ENSG00000259522, CFAP58-DT, AFTPH, KDM2B, MICALL1, KDSR, MSL3, ARF4, FLVCR1-DT,
ELL2, ENSG00000273596, CNDP2, DDX54, LIN28B, INTU, EPB41L4A, RNF19B, CD55, ZNF35, RBBP7, ENSG00000250129, POLR3B, DENND4A, RNF19A, FKBP14, STX3, SDHAF2, STK3, DGKG, ENSG00000233509, XRCC3, AC010333.3, CLCN3, ENSG00000274381,
NUDT16-DT, ENSG00000237137, ZNF227, TEX30, LRRC47, ENSG00000230731, SACK1D, ENSG00000258982, PRPSAP1, ENSG00000232912, RNF20, ERBIN, BCAT2, AC073263.2, ZDHHC5, MT-TP, ENSG00000273249, BORCS5, GUF1, PISD, ADGRB3, ENSG00000272086, TTBK2, AL731577.1, ENSG00000265008,
LINC01426, ZNF573, CPB2-AS1, IDH1-AS1, FANCE, PUM3, PPM1J, GATAD2B, LOC122526780, MFAP3, TOMM40L, PARN, NSMF, ENSG00000253852, PRDX6, CCNB1IP1, AL445685.1, ADK, SPRING1, KATNAL2, TRIM2, C17orf75, RICTOR, VTRNA1-1, RPS17,
ULK3, RNVU1-6, ZNF181, IFT38, EMC2, COX10-DT, RPL17P41, ENSG00000249590, TOR1A, ATP2A2, ZNF574, MIR3945HG, EPB41L5, ZRANB2, HDAC1, FAHD1, ATP13A4, CITED4, EIF2S1, ENSG00000234193, NUDT13, MEF2C-AS1, RPS27A, ENSG00000260000, DCLRE1B,
EEF1A1P23, ENSG00000244239, PKMYT1, ANKRD54, SPTBN1, GOLGA3, USP38-DT, ALG10, PAX6, OSBP, INPP5F, CHMP6, CROCCP3, CALCRL, ENSG00000231978, MYOM2, AC009118.2, ANXA6, SLC25A16, ZNF789, AC004233.2, FAF1, AC005332.1, ENSG00000260498, PXN-AS1,
PRPS1, CPXM1, MED25, HLF, CSNK1G1, C19orf44, RNF122, VDAC3, PCSK7, SIK2, SNRNP48, NMRAL1, WDR36, ST8SIA6, MATR3, DAXX, DCXR-DT, TMEM144, NUCB1-AS1, AP001062.2, CKAP2-DT, TMTC3, ENSG00000275011, ZNF865, LINS1
